GO term: phenylalanyl-tRNA aminoacylation
Species: Rattus norvegicus
Database: Gene Ontology annotations
Description: The process of coupling phenylalanine to phenylalanyl-tRNA, catalyzed by phenylalanyl-tRNA synthetase. The phenylalanyl-tRNA synthetase is a class-II synthetase. However, unlike other class II enzymes, The activated amino acid is transferred to the 2'-OH group of a phenylalanine-accepting tRNA. The 2'-O-aminoacyl-tRNA will ultimately migrate to the 3' position via transesterification.
Identifier: GO:0006432
Parent terms: is a tRNA aminoacylation for protein translation
Aspect: biological process
Evidence codes: IBA biological aspect of ancestor; IEA electronic annotation; ISO sequence orthology; ISS sequence or structural similarity

Genes annotated directly (5):
- Fars2 (phenylalanyl-tRNA synthetase 2, mitochondrial): involved in, IEA; ISS; IBA; ISO
- Farsa (phenylalanyl-tRNA synthetase subunit alpha): involved in, IEA; ISS; IBA; ISO
- Farsb (phenylalanyl-tRNA synthetase subunit beta): involved in, IEA; ISO
- Lrrc47 (leucine rich repeat containing 47): involved in, IEA
- Syce2 (synaptonemal complex central element protein 2): involved in, IEA
